Organism: Dictyostelium discoideum
Source: Gene Ontology annotations
Aspect: biological process
Evidence codes: IEA electronic annotation; IGI genetic interaction; IMP mutant phenotype

Genes annotated directly (11):
- lst8 (WD40 repeat-containing protein): acts upstream of or within, IMP PMID:37754562
- pkbA (AKT family protein kinase): acts upstream of or within, IMP PMID:28584190 | involved in, IEA
- I6KA (inositol phosphate kinase): acts upstream of or within, IMP PMID:37754562
- rasC (Ras GTPase): acts upstream of or within, IMP PMID:28584190
- erkA (ERK subfamily protein kinase): acts upstream of or within, IMP PMID:28584190
- napA (component of SCAR regulatory complex): acts upstream of or within, IMP PMID:28584190
- pakD (PAKA subfamily protein kinase): acts upstream of or within, IMP PMID:28584190
- adcB (C2 calcium-dependent membrane targeting domain-containing protein): acts upstream of or within, IMP PMID:37754562
- racE (Rho GTPase): acts upstream of or within, IMP PMID:37754562
- grlD (G-protein-coupled receptor family 3 protein 4): acts upstream of or within, IMP PMID:30785840
- pkgB (SGK family protein kinase): acts upstream of or within, IGI with pkbA PMID:28584190 | involved in, IEA

GO term: polyphosphate-mediated signaling
Any process that mediates the transfer of information from one cell to another using polyphosphate as the signal.
Identifier: GO:0110094
Synonyms: polyphosphate signaling
Parent terms: is a cell-cell signaling
